Organism: Homo sapiens
Source: Harmonizome dataset Biocarta Pathways
Set type: pathway
Association: protein-pathway associations from curated pathways
Measurement: association by literature curation

Genes (56):
ARAF, ATF2, BORCS8-MEF2B, CEBPA, CHUK, CREB1, ELK1, FOS, GCK, HRAS, IKBKB, JUN, MAP2K1, MAP2K2, MAP2K3, MAP2K4, MAP2K5, MAP2K6, MAP2K7, MAP3K1, MAP3K11, MAP3K12, MAP3K13, MAP3K14, MAP3K2,
MAP3K3, MAP3K4, MAP3K5, MAP3K7, MAP3K8, MAP4K1, MAP4K3, MAP4K4, MAP4K5, MAPK1, MAPK10, MAPK11, MAPK12, MAPK13, MAPK14, MAPK3, MAPK7, MAPK8, MAPK9, MAX, MEF2A, MEF2C, MEF2D, MYC, PAK1,
PAK2, RAC1, RAF1, RPS6KA1, SP1, STAT1

Set: mapkinase signaling pathway
Link: http://cgap.nci.nih.gov/Pathways/BioCarta/h_mapkPathway
